Organism: Homo sapiens
Source: DIANA-TarBase v9

Targets supported by Luciferase Reporter Assay (1):
CD276

microRNA: hsa-miR-601
